ZNF394 (zinc finger protein 394)
Homo sapiens, ChIP-Atlas target genes

Method: ChIP-seq peaks within 1 kb of the transcription start site, averaged over public experiments; at most 1,000 genes are listed

Genes ranked by mean peak score (1000):
ZNF564, PKD2L2, PPIL2, HIRIP3, TRIM46, KRTCAP2, ZNF225, IFT57, AMPH, DNA2, BRD3OS, DHX9, PEF1, PDE11A, PRRC2B, NECAP2, ZDHHC12, MED21, MTO1, TBC1D4, TTC1, CMAS, AP3S2, SLC30A7, EXTL2,
TUBB2B, TAB1, AIRIM, TARBP2, ZCCHC3, PCNP, PHKA2, RRAS, DNM1L, NTAN1, SSNA1, ANAPC2, RND1, THG1L, PRR14, MOSPD1, ZNF233, LY6G6D, ZNF846, ZNF687, ATF7IP, EYA4, SALL2, STAT6, MTOR,
MAPK8IP3, CDC42, PURA, TRIM15, PPP1R11, PHF11, JTB, ZNF324B, UPF3A, KAT8, RPS4X, BCDIN3D, NEFL, UQCC2, MRPL52, SIRT4, BCOR, RPLP0, USP18, TAF1B, ETS2, ITPKA, WNT8A, POP7, SERTAD2,
PHF21A, RPN2, MROH8, IST1, ATF7-NPFF, ATF7, LOC112694756, SCAF11, TTLL5, ERG28, MAPK14, DHX8, ITGB3BP, EFCAB7, CASC3, PLXND1, YME1L1, MAD2L1BP, HMGCLL1, TRIM37, NOL6, FBXO38, PPP2R5E, PPIL1, AHCYL1,
CWC25, RRN3, R3HCC1L, CRTC2, SLC2A1, CCDC88A, TRIM14, CNNM2, IGSF11, RPAIN, NUP88, SEZ6L2, ASPHD1, FUCA2, WDR74, FAM161A, INTS3, POLI, NPM1, LENG8, TMEM101, MIA2, CNNM1, ETF1, PPOX,
PRPF3, ABCD3, PSMD9, HPD, CRPPA, CCNB2, NR4A1, UGP2, COQ10A, POLR2J3, SNRPC, PSMC3, MIEF2, SPTB, MTFMT, GALNTL5, DYNC2I2, ZSCAN29, TUBGCP4, CHLSN, TLCD1, PGAM1, NOP58, ANXA11, SCD,
PAXBP1, RIPK1, SVOP, NCKAP1L, PGBD1, POC1A, APC, CCL4L2, CCL4, HK1, ALG14, ITGB8, ANGPTL6, TMEM216, B3GALNT2, PSD, ROBO1, PIK3R4, DHDDS, SLC1A5, ADA, GGPS1, ARID4B, PHF12, NUDT16L1,
XRRA1, SPCS2, SLC7A8, DENND4A, CAAP1, WDR27, C6orf120, UGDH, SLC29A2, ARHGAP5, DAGLB, CLPB, SKIC2, NELFE, TNIP1, SLC12A9, CNR1, ZNF286A, SAXO2, EFL1, KCNB2, PRC1, NPRL2, CYB561D2, AASDH,
PYCR2, ZNF71, RUNDC3A, NSUN4, KIF14, RPL23A, UBTD1, MMS19, EIF2S3, BTBD19, NPHP3, ZNF408, SPATS2L, ARHGAP1, ZNF700, ETV4, DEPDC1B, GBA1, SUCLG2, PHTF1, ZNF76, ARL6IP1, GUK1, ABHD17A, IMP4,
VMA22, GRWD1, FASTKD2, CLPTM1, FYN, PGM2, AQP4, PRCD, KDM3B, TFDP1, GTF2H4, HNRNPD, RPL27, TRPC4, LPAR3, SRCAP, LOC730183, DDX41, UIMC1, ENHO, KCTD3, NAA40, DRC2, DRG2, LRP12,
TTF2, LRRC37B, GABARAPL1, RTKN, RMND1, DCPH1, HSDL2, FOXO3B, NDUFS7, FAM222B, DPP9, PIN1, TTC28, SNRNP35, NHSL3, HIC1, SKA3, MRPL57, F2RL1, ATP23, RTN1, DST, IL17RA, NUF2, HNRNPL,
LRRN4, FAM13A, CIAO2A, INAFM1, PRKG1, REPIN1, WIF1, RAC3, PSMD3, WDR55, VPS4B, SCN3B, PLK3, MYBBP1A, TRIP4, VPS50, HEPACAM2, SF3A3, PYGL, RAD54B, HEBP2, SP1, SMG8, AMDHD1, INTS4,
ATP5MC2, ISG20, NRCAM, POLR3B, CUX1, ARRB2, C10orf143, TRMT6, MCM8, NME1-NME2, NME1, RPL36, HOMER1, SDC4, RAD9A, AP1S1, EFNB2, NOL12, BMF, EID1, DDX42, CCDC47, SFT2D3, SMG7, DLK2,
IMPA1, ANKS1A, PSMB6, TMEM191B, CTNNA1, AGMAT, ZSCAN2, NLE1, HDHD5, PKNOX2, NEXN, STX16, WDR70, FRA10AC1, NDE1, MDM2, OTUD6B, MXRA7, HNRNPDL, ENOPH1, ARHGEF19, AGA, NHLRC2, PAQR7, PBX2,
NUDT4B, KDM5C, H4C3, ARTN, RAB5C, SYNCRIP, KAT2B, ZMPSTE24, HOXB13, TUBB, H2BC18, TM2D1, MAPK4, CRYBG3, ENPP5, NOP16, HIGD2A, ZMYND8, KCTD11, ABCF2, MED23, SSBP1, RBMS2, HECTD3, SAR1A,
SNX3, PAK1, TRAPPC9, RPS6KA2, RIPPLY2, DYRK4, ADAM10, EEF1AKMT2, WARS2, XKR9, LACTB2, HPSE, FRMPD1, KRT8, AURKAIP1, COL12A1, RPL41, NXT1, SMIM26, LRP6, GTF2E2, CD160, DCLRE1A, OSBPL11, TMEM183A,
RNF121, LOC100133315, KCTD9, CDCA2, LEF1, CNKSR3, ZCCHC24, RPS29, REXO4, HEXIM1, ATAD1, NIPA2, GON4L, EIF4A3, IQCH, AAGAB, SLC9A7, SINHCAF, TOMM40, PTPN23, DOP1B, USP36, SNX14, GABARAPL2, ZBTB18,
GMNN, BRWD1, PEX3, CENPV, ADAT2, NCK1, STON2, VPS13B, ANKRD10, H4C15, H4C14, XPO1, RPS27L, RNMT, MIMS1, ST20-MTHFS, PSAP, CTBP2, SCG3, IMPDH1, DUSP10, DUS2, DDX28, FGF5, LCK,
BAIAP2, LRP1B, CXADR, CHD1L, SPTSSA, SLC1A3, CEBPD, ZNF391, CAMKK1, WDR45, THAP10, LRRC49, ANO5, FAABTP, RLIG1, NAGLU, ECT2, SFT2D2, ADGRF2P, STX6, FUS, PAFAH2, PTGFRN, PRDX2, SHOC2,
BBIP1, VBP1, SLC25A16, TYK2, KLHL34, ZNG1B, SMG5, CCDC169-SOHLH2, CCDC169, PLBD2, IQUB, PPP1R3D, FAM217B, ZNF790, TAP1, PSMB9, H2BC12, H2AC12, BBLN, SMAD5, RBBP5, PPP6R3, TAF11, SOAT1, GALK2,
COPS2, SMIM5, ILF3, UBAP2, SCN1B, SEC22A, NAPSA, ECM1, XPNPEP3, ST13, RHNO1, FOXM1, DNAH14, SGK3, OBI1, HARS2, HARS1, ZBTB45, PUS1, USPL1, HMGB1, CCNC, DDHD2, PSRC1, TWNK,
MRPL43, TARS1, SRD5A1, CCDC74B, SUMF1, STRAP, SMURF1, GPX1, PLAG1, CHCHD7, DFFB, CEP104, PNP, GABPB2, SPAG7, COIL, SCYL3, FAM13B, KIF1C, INCA1, EXD1, CHP1, HOXC5, H2BC11, H2AC11,
PSMB2, IL12RB1, C12orf43, TRAM1, ISCA1, NCBP2AS2, NCBP2, MTF2, SUV39H2, PRDX1, MMP16, LUZP1, GFRA1, SERPINF1, ACER3, DCP1A, SULF2, POLR3D, RPL36AL, MGAT2, TMEM170B, KCNK1, BRD2, GHDC, SLC49A4,
HSPBAP1, CLK3, ZNF280C, TXNDC11, ZFP30, ZNF567, YARS2, ATP7A, WDR7, ARPP19, ZNF589, NASP, IDE, XTBD1, KRR1, TERF1, PCYOX1, CDK5RAP1, MRPS23, H3C15, H3C14, DUSP12, ELAC2, ZNF467, GINS3,
RUBCN, FYTTD1, MMD, IRF9, ATAD3A, MRPS31, CXXC1, ZNF675, ZNF461, SLC75A1, SREBF2, PRKAR1A, JOSD1, GASK1A, TMCC2, TPM4, BATF2, BRD10, RIMS2, H4C8, WASHC3, PTPRG, FBXO4, ZNF576, IRGQ,
FBXO8, CEP44, EIF4B, CCDC97, EXOSC8, SEC24B, EFTUD2, DNAAF19, MANBA, CCDC59, ZNF462, TSLIG1, RBBP4, ZNF77, ZNF768, UBE3B, SNRNP48, COMMD3-BMI1, COMMD3, SELENOH, TBCE, VPS72, RPL11, DZIP1, ZNF226,
PMF1-BGLAP, PMF1, NUFIP2, MTHFD2, CFAP298-TCP10L, CFAP298, RPL37, KATNAL2, SAMD4B, EZR, DHCR7, TEFM, HNRNPA1L2, ALDH3A2, WDR36, TMEM50A, CCNI, USP15, MLF2, KCNK5, DPY19L3, KDM3A, SAP30, CAVIN1, VMP1,
PTRH2, GNAL, FNTB, ZNF473, VRK3, GSTA4, TCF4, CCBE1, ATF6, TMTC2, RAB5B, PCID2, NR2C1, CUL4A, PPP1R18, SETSIP, EIF1, SKIDA1, SH2B1, RDH11, CUX2, SLC24A1, PITPNM2, INTS14, ZFAND2A,
ELOVL1, MRPL39, RWDD1, CLVS2, S100A13, FAM227B, DTWD1, CHTOP, BMPR1B, TRMO, EIF1AD, BANF1, ATP2A1, WASHC2A, PPIP5K2, GNB2, GIN1, ZSCAN26, SETD1A, PPP4R3B, MYH7B, GSS, PDCL3, GLMP, HEMK1,
GINS4, FRAS1, TEX14, RSL1D1, RAD51C, PPP1R15A, SMAP2, PIGV, H2BC21, H2AC20, UTP14A, PLEKHG2, ELOVL6, CAP2, ADAR, ITFG2, ZNF335, TM9SF4, SUPT7L, SLC4A1AP, COP1, ZNF165, BACH1, CST3, USP4,
STAT3, PALB2, INTS6L, FREM2, DCTN5, SNX5, MGME1, CPLX1, TSACC, MED25, CCT3, TOX4, SLC16A1, RASEF, RAB2B, SPDYE14, SPDYE10, VMAC, PYROXD1, NDUFA11, KLHL12, HTR1F, FITM2, ABLIM1, HEATR5B,
GPATCH11, SSBP2, CPPED1, ARFGEF2, CLASRP, SMIM13, TSTD2, RIMKLB, NCBP1, TNFRSF21, GCNT1, TMEM98, BLOC1S2, MAN2C1, INTS2, INO80B, YAE1, TMEM41A, TBPL1, NUDT5, VPS33A, TP53INP2, SPMIP10, PSMB7, KDELR1,
ZNF529, KANSL1, BMS1, SCFD2, RBL1, ZNF594, TOP2A, SDC2, NUDT17, AFTPH, USP16, TTC17, SEC23B, POLG, TSHZ3, SNRPA, PHLPP1, NDUFS3, KBTBD4, GCHFR, ACTMAP, TMEM138, SDHAF4, PSMF1, ITGB1BP1,
CYB561A3, CPSF3, ANKRD13A, SYS1, SEC22B, MRPL27, EME1, TINF2, SNAPC1, LRIG3, DPP8, MEAK7, CDC123, UBC, TOR1A, TMEM259, SRFBP1, SEC62, NTNG2, HOXB9, AARS2, GOLGA3, MCOLN1, HCFC2, GLT8D2,
EMILIN2, EFNA5, HDAC5, GPR37, EOLA1, CTR9, BAG6, DAXX, PROSER3, KPTN, HSPB6, PSMG4, NSMAF, FUT4, PDE12, H3C13, ULBP1, NEMP1, HINT3, ROPN1L, LAMP2, ATP5MGL, SLC35E2B, MAGOHB, TNFAIP8,
TSPYL1, RBM42, DSE, DCLRE1B, AP4B1, ZCCHC4, PLEKHM3, TUT1, RGL2, RCAN1, GPN3, FAM216A, DSTYK, ZZEF1, NAA25, CYB5D2, CACNG8, TMEM222, HMGA2, SLX9, SAXO6, EIF2D, MIF4GD, IPO4, GPATCH3,
ZNF571, ZNF540, TDP2, LGR5, JMJD1C, GTF2B, ACOT13, TRMT10A, TNFAIP1, TMEM186, PMM2, MTTP, MCM3, IFT20, TUT7, SLC35A4, METTL1, EEF1AKMT3, APBB3, ZNF566, THNSL1, PRRC2A, MIS12, DNAJC6, DERL2,
ELOVL2, ZNF284, TRIM35, PTK2B, AJUBA, WTAP, SOD2, PPP1R21, NPAS4, GTF2H2C_2, TMEM191C, STX18, SH3BGRL, HMGN5, TRIB3, TOMM22, ASH2L, RPLP1, NR1H3, MTF1, MMGT1, ACP2, NARS2, ZSWIM7, USE1,
TTC19, TMEM242, HNRNPH1, PPP1R7, PASK, ZNF221, PDS5B, ZKSCAN2, NR2F2, ZNF829, ZNF568, FBXO27, DMAP1, LAMP1, PALM2AKAP2, MYORG, LTA4H, GTF2H2C, SMARCD2, NOL8, DUS3L, CENPP, ANKRD40, PCGF6, ANKRD42,
VPS35L, H2BC4, H2AC6, ESCO1, CPN2, ZNF775, VPS28, TAF5, MTG1, INKA2, DDX20, NUP54, DMKN, CD63, CCDC124, TSFM, NFATC3, MEN1, TCF19, NOL7, LSR, CCHCR1, XPO5, POLH, CSTF1
